Organism: Macaca mulatta
Source: Gene Ontology annotations
Aspect: molecular function
Evidence codes: IBA biological aspect of ancestor; IEA electronic annotation; ISS sequence or structural similarity

Genes annotated directly (4):
- MSL1 (MSL complex subunit 1): contributes to, IBA
- PPARG (peroxisome proliferator activated receptor gamma): enables, ISS
- SMC2 (structural maintenance of chromosomes 2): enables, IBA | contributes to, IEA
- SMC4 (structural maintenance of chromosomes 4): contributes to, IEA

Genes annotated directly: enables, IEA (277):
ADNP AJUBA ANKRD17 APBB1 APTX AR ARID3A ARID3C ARX ASCL1 ASF1A ASH1L ATF2 ATF5 ATRX ATXN7 AUTS2 BAHCC1 BAP1 BARX2 BCAS3 BCL6 BEND6 CALCOCO1 CAMTA2
CBX2 CBX4 CCNT1 CCNT2 CDC6 CDK1 CDK9 CDT1 CDYL CEBPB CENPB CIC CITED2 CKS2 COMMD3 CREBBP CRX CTBP2 CTCF CTNNB1 DDX1 DDX11 DHX30 DLX1 DLX2
DLX3 DNAJC2 DNMT1 E2F4 EBF2 EED EGR2 ELK4 EP300 EPOP ERCC6 ERG ESR1 EXO1 FANCM FEZF2 FLI1 FOS FOSL2 FOXA1 FOXN4 GABPA GATA1 GATA2 GATA4
GATA6 GLI1 GLI2 GLI3 GLYR1 GMNN GRHL2 GRWD1 HCFC1 HDAC1 HDAC3 HDAC4 HDAC7 HELLS HESX1 HINFP HMGN5 HNF1A HNF4A HNRNPU HOXC13 HOXD10 HOXD13 HPF1 HSF1
IFT74 IKZF5 ISL1 JARID2 JUN KAT2A KAT2B KAT5 KDM3A KLF14 KMT2A KMT5B KMT5C LDB1 LHX2 LOC709083 LOC719262 MACROH2A1 MAPK15 MBD2 MCM3AP MCM8 MCM9 MED12 MEF2A
MEIOB MEIS1 MEIS3 MEOX1 MITF MLH1 MNT MORC2 MSGN1 MSH2 MSH6 MTA1 MTA2 MTA3 MYOD1 NCOA1 NCOA2 NCOA5 NELFA NELFE NEUROD1 NEUROG1 NFAT5 NFATC2 NFE2L1
NFIA NFKB1 NKAPL NKX2-5 NOC2L NONO NOTCH1 NR5A1 NSD2 NUCKS1 NUDT21 OBI1 ONECUT1 ORC1 OVOL2 PARP1 PARP2 PATZ1 PAX6 PBX2 PCLAF PCNA PDX1 PHF8 PITX2
PKN1 PKNOX1 PLAC8 POLE POLG POLQ POLR1A POLR2B POLR3A POLR3D POLR3G POU1F1 POU4F1 POU4F2 PRDM8 PRKAA1 PRKAA2 PRKCB PRMT6 PTF1A PUS1 RAD51 RAG2 RARA RARG
RBPJ RBPJL RCC1 RCOR1 RELA RERE REST RIT2 RNF168 RNF20 RNF8 SATB1 SATB2 SFPQ SHMT2 SIN3B SIRT2 SIRT6 SIRT7 SIX1 SKIL SKOR2 SLC30A9 SMAD2 SMAD3
SMAD6 SMARCC1 SMARCC2 SMC1A SMC3 SOX10 SOX15 SP3 SPI1 SREBF1 SRF SSBP1 SSRP1 SUPT5H SUZ12 SVEP1 TAL1 TCF4 TDRD3 TFAM TGIF1 THRB TNRC18 TOP1 TOP2A
TOP2B TOX3 TP53 TP63 TPR TRIM24 TRIM37 TRIM66 TRIM72 TSHZ3 TTC21B TTC5 UBE2T UBTF UPF1 USP51 UXT YAP1 YY1 ZC3H12A ZC3H4 ZFP57 ZKSCAN3 ZNF274 ZNF354B
ZNF445 ZNHIT1

Genes annotated directly: enables, IBA (92):
A0A1D5QKR8, A0A1D5R8H9, A0A1D5RGZ7, A0A5F7ZSP5, A0A5F8A4L4, A0A5F8AB41, A0A5F8AGQ0, A0A5F8AIS5, ACTL6B, ASXL1, ASXL2, ASXL3, ATAD2, ATAD2B, ATXN1L, CBX1, CBX3, CBX6, CBX8, CDC45, CENPS, CHD1, CHD2, CHD3, CHD4,
CHD5, CHD6, CHD7, EP400, EZH1, F6RTA2, F7DC82, HMGN1, HMGN2, HMGN4, KAT6A, KAT6B, KAT7, L3MBTL1, L3MBTL2, L3MBTL4, LOC695847, LOC706480, MBD5, MBTD1, MLLT1, MTF2, NAP1L1, NAP1L3, NAP1L4,
NCAPH, NCAPH2, NOC3L, NPM1, NPM3, PHC2, PHC3, PHF1, PHF10, PHF19, PHF21A, POLA1, RAD21, RAD21L1, REC8, SAMD1, SAMD11, SAMD7, SCMH1, SCML1, SCML2, SCML4, SET, SFMBT1, SFMBT2,
SMARCA2, SMARCA5, SMARCAD1, STAG2, STAG3, TADA2A, TADA2B, TAF2, TSPY2, TSPYL1, TSPYL2, TSPYL4, TSPYL5, TSPYL6, TTF1, WDHD1, WDR82

Genes annotated directly: enables, IBA; IEA (43):
NIPBL, PHC1, A0A5F8AFQ5, ACTRT1, PBRM1, EZH2, FAAP24, SMARCA1, CRAMP1, ING5, CBX5, MCMBP, TASOR, URI1, STPG4, CGAS, L3MBTL3, F7FNY0, ATXN1, DPPA4, SMARCA4, RNF2, MLLT3, RING1, NAP1L2,
MECP2, MPHOSPH8, MRNIP, PAF1, AIRE, LRWD1, STAG1, KDM8, TICRR, PWWP2A, MEN1, ACTL6A, MBD6, HMGN3, DPPA2, CHD8, PRIMPOL, TRIM28

Genes annotated directly: enables, IEA; ISS (5):
EGFR, GPER1, MED1, PELP1, SOX9

Genes annotated directly: enables, IEA; IBA (6):
- PHF13 (PHD finger protein 13)
- NKAP (NFKB activating protein)
- KDM1A (lysine demethylase 1A)
- KLHDC3 (kelch domain containing 3)
- WAC (WW domain containing adaptor with coiled-coil)
- BAHD1 (bromo adjacent homology domain containing 1)

Further genes annotated to more specific terms (116):
- HIRA (histone cell cycle regulator)
- AHDC1 (AT-hook DNA binding motif containing 1)
- ZNF304 (zinc finger protein 304)
- DHX9 (DExH-box helicase 9)
- UTY (ubiquitously transcribed tetratricopeptide repeat containing, Y-linked)
- INSM1 (INSM transcriptional repressor 1)
- HNF1B (HNF1 homeobox B)
- MPO (myeloperoxidase)
- NR3C1 (nuclear receptor subfamily 3 group C member 1)
- OGT (O-linked N-acetylglucosamine (GlcNAc) transferase)
- MORF4L2 (mortality factor 4 like 2)
- WBP2 (WW domain binding protein 2)
- CABIN1 (calcineurin binding protein 1)
- BMI1 (BMI1 proto-oncogene, polycomb ring finger)
- H1-5 (H1.5 linker histone, cluster member)
- H1-6 (H1.6 linker histone, cluster member)
- GTF2B (general transcription factor IIB)
- CHD1L (chromodomain helicase DNA binding protein 1 like)
- ACTN4 (actinin alpha 4)
- SIRT1 (sirtuin 1)
- PPARGC1A (PPARG coactivator 1 alpha)
- RXRA (retinoid X receptor alpha)
- FOSL1 (FOS like 1, AP-1 transcription factor subunit)
- TP73 (tumor protein p73)
- PER1 (period circadian regulator 1)
- TOX4 (TOX high mobility group box family member 4)
- RNF169 (ring finger protein 169)
- RUVBL2 (RuvB like AAA ATPase 2)
- CLOCK (clock circadian regulator)
- SBNO2 (strawberry notch homolog 2)
- H2AZ1 (H2A.Z variant histone 1)
- IKZF3 (IKAROS family zinc finger 3)
- KDM3B (lysine demethylase 3B)
- MYOG (myogenin)
- ZIC3 (Zic family member 3)
- KAT8 (lysine acetyltransferase 8)
- TAF10 (TATA-box binding protein associated factor 10)
- DNTTIP1 (deoxynucleotidyltransferase terminal interacting protein 1)
- THRA (thyroid hormone receptor alpha)
- HR (HR lysine demethylase and nuclear receptor corepressor)
- SUPT6H (SPT6 homolog, histone chaperone and transcription elongation factor)
- DDX17 (DEAD-box helicase 17)
- H1-3 (H1.3 linker histone, cluster member)
- PCBP2 (poly(rC) binding protein 2)
- ZNF750 (zinc finger protein 750)
- PRDM1 (PR/SET domain 1)
- ARID1A (AT-rich interaction domain 1A)
- ATOH1 (atonal bHLH transcription factor 1)
- STAT5A (signal transducer and activator of transcription 5A)
- ZNF609 (zinc finger protein 609)
- STAT1 (signal transducer and activator of transcription 1)
- STAT3 (signal transducer and activator of transcription 3)
- RBL2 (RB transcriptional corepressor like 2)
- SAP30L (SAP30 like)
- LEMD3 (LEM domain containing 3)
- ACTR6 (actin related protein 6)
- PCGF1 (polycomb group ring finger 1)
- NRL (neural retina leucine zipper)
- KDM6A (lysine demethylase 6A)
- SBNO1 (strawberry notch homolog 1)
- TOX (thymocyte selection associated high mobility group box)
- ATF4 (activating transcription factor 4)
- ERCC3 (ERCC excision repair 3, TFIIH core complex helicase subunit)
- HMGA2 (high mobility group AT-hook 2)
- H1-2 (H1.2 linker histone, cluster member)
- ARID1B (AT-rich interaction domain 1B)
- EHMT2 (euchromatic histone lysine methyltransferase 2)
- NDN (necdin, MAGE family member)
- MSL3 (MSL complex subunit 3)
- IRF3 (interferon regulatory factor 3)
- TOX2 (TOX high mobility group box family member 2)
- PRDM14 (PR/SET domain 14)
- SUPT16H
- NUP98 (nucleoporin 98 and 96 precursor)
- EGR1 (early growth response 1)
- LEMD2 (LEM domain nuclear envelope protein 2)
- KLF4 (KLF transcription factor 4)
- H1-10 (H1.10 linker histone)
- KDM4D (lysine demethylase 4D)
- MLLT6 (MLLT6, PHD finger containing)
- PWWP3A (PWWP domain containing 3A, DNA repair factor)
- H1-4 (H1.4 linker histone, cluster member)
- LHX3 (LIM homeobox 3)
- H1-8 (H1.8 linker histone)
- PCGF2 (polycomb group ring finger 2)
- ERCC1 (ERCC excision repair 1, endonuclease non-catalytic subunit)
- GRHL1 (grainyhead like transcription factor 1)
- TBR1 (T-box brain transcription factor 1)
- VRK1 (VRK serine/threonine kinase 1)
- H1-1 (H1.1 linker histone, cluster member)
- RBL1 (RB transcriptional corepressor like 1)
- JMJD1C (jumonji domain containing 1C)
- HP1BP3 (heterochromatin protein 1 binding protein 3)
- MORF4L1 (mortality factor 4 like 1)
- POLE3 (DNA polymerase epsilon 3, accessory subunit)
- MACROH2A2 (macroH2A.2 histone)
- SETDB1 (SET domain bifurcated histone lysine methyltransferase 1)
- GRHL3 (grainyhead like transcription factor 3)
- PWP1 (PWP1 homolog, endonuclein)
- FOXC2 (forkhead box C2)
- MSL2 (MSL complex subunit 2)
- WBP2NL (WBP2 N-terminal like)
- ERCC4 (ERCC excision repair 4, endonuclease catalytic subunit)
- H1-7 (H1.7 linker histone)
- APEX1 (apurinic/apyrimidinic endodeoxyribonuclease 1)
- WDR13 (WD repeat domain 13)
- NEUROG3 (neurogenin 3)
- KDM6B (lysine demethylase 6B)
- VAX2 (ventral anterior homeobox 2)
- FOXO3 (forkhead box O3)
- VAX1 (ventral anterior homeobox 1)
- RXRB (retinoid X receptor beta)
- H1-0 (H1.0 linker histone)
- CFDP1 (craniofacial development protein 1)
- NR1H3 (nuclear receptor subfamily 1 group H member 3)
- FOXC1 (forkhead box C1)

GO term: chromatin binding
Binding to chromatin, the network of fibers of DNA, protein, and sometimes RNA, that make up the chromosomes of the eukaryotic nucleus during interphase.
Identifier: GO:0003682
Parent terms: is a binding
Child terms with annotated genes: chromatin DNA binding (99); nucleosome binding (55); promoter-specific chromatin binding (69)
